Organism: Homo sapiens
Source: Blood transcription modules (Li and others, 2014)

Genes (10):
ATF3, CD83, DUSP1, DUSP2, EGR2, EGR3, INHBA, NR4A1, NR4A2, RGS1

Module: putative targets of PAX3 (M89.1)
